# Cone cell pedicle

Organism: Homo sapiens
Source: Enrichr library Jensen COMPARTMENTS
Set type: proteins located in a subcellular compartment
Resource: http://compartments.jensenlab.org/

Genes (75):
ANO1 ANO2 ARR3 ASMT ATP2B1 BCS1L BSN CABP1 CACNA1F CALB1 CAPNS1 CCK CD1D CFAP126 CNR1 CPLX1 CPLX3 CPLX4 CTBP2 DAG1 DLG2 DLG3 DLG4 DMD DPEP1
EARS2 FAAH FUT4 GABRR1 GABRR2 GABRR3 GJA8 GJC1 GJD2 GNB5 GPHN GRIA1 GRIA4 GRIK1 GRIK2 GRIK5 GRM2 GRM6 GSR HCN4 IQSEC1 IQSEC2 KARS1 KCNIP3 NETO1
NKX2-1 PANX1 PCDH11X PCDHB16 PDE6B PRKAR2B PRKCA RCVRN RGS11 RGS7 RHO SCGN SHANK1 SLC12A2 SLC12A5 SLC17A7 SLC6A12 SLC6A13 STK39 STX4 SUCO TACR3 TRPM1 VEZF1 WASF2
